the visual cycle I (vertebrates)
Homo sapiens, Harmonizome dataset HumanCyc Pathways

Link: http://humancyc.org/HUMAN/NEW-IMAGE?type=PATHWAY&object=PWY-6861
Set type: pathway
Association: protein-pathway associations from curated pathways
Measurement: association by literature curation

Genes (16):
- RBP4 (retinol binding protein 4)
- RPE65 (retinoid isomerohydrolase RPE65)
- DHRS3 (dehydrogenase/reductase 3)
- RBP5 (retinol binding protein 5)
- RDH11 (retinol dehydrogenase 11)
- DHRS9 (dehydrogenase/reductase 9)
- RBP3 (retinol binding protein 3)
- RDH12 (retinol dehydrogenase 12)
- RDH5 (retinol dehydrogenase 5)
- RLBP1 (retinaldehyde binding protein 1)
- RBP1 (retinol binding protein 1)
- LRAT (lecithin retinol acyltransferase)
- DHRS4 (dehydrogenase/reductase 4)
- RDH8 (retinol dehydrogenase 8)
- RDH10 (retinol dehydrogenase 10)
- RBP2 (retinol binding protein 2)
